Organism: Canis lupus familiaris
Source: Gene Ontology annotations
Aspect: biological process
Evidence codes: IEA electronic annotation

Genes annotated directly: involved in, IEA (4):
NUDT19 NUDT8 NUDT7 ACOT7

GO term: medium-chain fatty-acyl-CoA catabolic process
The chemical reactions and pathways resulting in the breakdown of medium-chain fatty-acyl-CoAs, any derivative of coenzyme A in which the sulfhydryl group is in a thioester linkage with a medium-chain fatty-acyl group. A medium-chain fatty acid has an aliphatic tail containing 6 to 12 carbons.
Identifier: GO:0036114
Synonyms: medium-chain fatty-acyl-CoA breakdown; medium-chain fatty-acyl-CoA catabolism; medium-chain fatty-acyl-CoA degradation
Parent terms: is a medium-chain fatty-acyl-CoA metabolic process; is a fatty-acyl-CoA catabolic process
